# PMC6902611-40104 2019 400 MOESM2 ESM.ods-FA-SNA-Total Of 1 054 Out Of 1 627 Proteins Were Considered For Analyses 65 SNAI1

Organism: Homo sapiens
Source: Enrichr library Rummagene transcription factors
Set type: gene sets mined from supplementary tables of open-access papers
Resource: https://rummagene.com/

Genes (917):
A1BG, A2M, AAMDC, AAMP, AANAT, AARS2, ABCC8, ABCF1, ABCG4, ACACA, ACACB, ACADM, ACAT2, ACP5, ACSL3, ADAM20, ADAM33, ADAMTS15, ADAMTS20, ADAMTS4, ADAMTS5, ADAMTS8, ADAT2, ADCK2, ADCY10,
ADCY2, ADCY3, ADCY6, ADGRB3, ADGRF1, ADNP2, AFAP1L1, AFDN, AFF3, AFM, AGBL3, AGO2, AGPAT5, AHSG, AIMP1, AKAP13, AKAP3, AKAP8L, AKIP1, AKR7A2, AKR7A3, AKR7L, ALB, ALCAM, ALDH18A1,
ALG11, ALG13, ALG9, ALPK2, AMBP, AMMECR1, ANAPC5, ANGEL1, ANGPTL1, ANGPTL3, ANK1, ANKH, ANKMY1, ANO2, ANXA7, AP3B2, AP3D1, AP5M1, APC, APOA1, APOA2, APOA4, APOBEC4, APOC3, APTX,
ARHGAP21, ARHGAP32, ARHGAP39, ARIH1, ARMC2, ARMH3, ARPC3, ARSG, ART4, ARVCF, AS3MT, ASXL1, ASXL2, ASXL3, ATF6, ATG16L2, ATG5, ATP10D, ATP13A1, ATP1A1, ATP1A2, ATP2C2, ATP4B, ATP6V0A4, ATP7A,
ATRN, B4GALT3, BAZ2A, BCKDK, BCL2L2, BGLAP, BIN1, BLMH, BMPER, BMPR2, BNC1, BORCS7, BPIFA3, BRD10, BRSK1, BTBD2, BTRC, BYSL, C1QA, C2, C3, C4A, C4B, C4B_2, C5,
C6, C7, C8A, C8B, C8G, CACNG8, CACTIN, CALU, CAMK1G, CAMKK2, CARMIL1, CARNS1, CASP14, CAT, CBX7, CCDC171, CCDC185, CCDC88A, CCDC88C, CCIN, CCN1, CCNB2, CCND2, CCSER2, CCT3,
CD177, CD47, CD5L, CD81, CD84, CD8B, CD8B2, CD9, CDAN1, CDC25B, CDC27, CDC40, CDC73, CDCA4, CDCP1, CDHR1, CDHR5, CDK13, CEACAM16, CEBPA, CENPF, CEP126, CEP152, CEP290, CES1,
CES1P1, CFAP263, CFAP298, CFAP300, CFAP43, CFB, CFH, CFI, CFP, CFTR, CHCHD1, CHML, CIBAR2, CILP, CILP2, CITED1, CKAP5, CLCC1, CLDN14, CLDND1, CLEC3B, CLINT1, CLU, CNN3, CNTN1,
CNTN5, COL11A2, COL19A1, COL4A1, COL4A5, COL5A1, COL8A2, COPS3, COQ5, CPB2, CPD, CRB2, CREB3L2, CRISP1, CSDE1, CST6, CTCFL, CUL7, CWF19L1, CXCL16, CYP19A1, DAAM2, DBF4, DBH, DCAF8,
DCHS2, DCP2, DCTN1, DCTPP1, DDI1, DDX24, DDX60, DENND1C, DENND2C, DENND4A, DENND4C, DFFA, DGCR2, DGKA, DGKE, DGKI, DHFR, DHFR2, DHPS, DHX34, DHX40, DHX58, DIS3L, DLC1, DMXL2,
DNAH8, DNAJA4, DNAJC12, DNER, DOCK11, DOK5, DPY19L2, DPY19L2P1, DPY19L2P2, DPY19L4, DSP, DSPP, DSTYK, DTX3L, DUOX1, DUSP10, DUSP15, DUSP21, DYRK4, DYSF, ECI2, EDC4, EDIL3, EEF1A1, EEF1A1P5,
EEF2KMT, EHMT2, EIF1AX, EIF1AY, EMC2, ENO3, ENPP3, ENY2, EPC1, EPHB4, EPHX1, ERBB4, ERCC6, ERO1B, ESPL1, ESR2, EVPL, EXO1, EXOC4, EXOC6, F12, F2, F5, F9, FAM135A,
FAM161A, FAM193B, FAM234B, FAM86B1, FAM86B2, FANCB, FAP, FASTKD1, FAT2, FAT3, FBLN1, FBLN7, FBXO22, FBXO31, FBXO32, FBXO38, FCN1, FCN2, FETUB, FGA, FGB, FGF23, FKBP4, FLT1, FLVCR1,
FMO4, FN1, FOXA1, FOXA3, FRMD3, FRYL, FSD1, FYCO1, FZD4, GALNT15, GALNT2, GATA2, GCN1, GCNT7, GDPD5, GHITM, GJA1, GLTPD2, GLUD1, GLUD2, GNAS, GNB3, GNPDA1, GOLGA3, GOLGA4,
GOLGA5, GOPC, GPR15, GPRC5B, GRHL3, GRIN3A, GRM3, GRM5, GSTO2, GTF2B, GUCA1B, GUCD1, GZMA, HAGHL, HAUS1, HCN3, HEATR1, HEATR5A, HECTD1, HEG1, HIP1, HJURP, HK1, HMCN2, HMMR,
HNRNPM, HNRNPU, HP, HPR, HPS4, HPX, HR, HRG, HSP90B1, HSP90B2P, HSPA12A, HSPA2, HSPB3, IBSP, ICAM1, IDH3B, IDH3G, IFFO1, IFI30, IFT57, IGF2R, IGSF9B, IKZF5, IL10, IL11RA,
IL17RB, IL1RAPL1, IL21, IL27RA, IL33R, IL4, IL4R, ILF3, INHA, INPP4A, INTU, IRAK2, IRGC, ISG15, ITGA5, ITGA6, ITGB7, ITIH1, ITIH4, ITPR3, IVD, JAKMIP1, JCHAIN, JPH1, JPH3,
KASH5, KBTBD8, KCNA7, KCNAB1, KCNB1, KCNB2, KCNJ11, KCNJ14, KCNJ9, KCNMA1, KCNV1, KDM5C, KDR, KHDRBS2, KHSRP, KIAA0825, KIF13B, KIF24, KIF2C, KIF5A, KIF5C, KIF6, KLC2, KLHDC4, KLHL13,
KLHL25, KLHL33, KMO, KMT2B, KMT2D, KMT5B, KRT35, KRT84, KTN1, LAMB1, LAMC1, LARP7, LARS2, LCK, LMLN, LMO4, LMOD2, LMTK1, LPAR1, LPIN3, LRBA, LRCH4, LRG1, LRIG1, LRIG2,
LRIT2, LRRC46, LRRC7, LRRC72, LRRK2, LTB, LTBP1, LUM, MACF1, MAGT1, MAML1, MAP1LC3B, MAP1LC3B2, MAP3K21, MAP7D2, MAPK4, MAPK8IP3, MATK, MED23, MEGF10, MEIOC, MEMO1, METTL13, METTL15, METTL15P1,
MFAP3L, MFSD6, MGAM2, MICU1, MIDEAS, MINAR1, MKLN1, MKNK2, MOCOS, MORF4L2, MPZL1, MSANTD3, MSL2, MST1, MST1L, MTCL3, MTDH, MTHFD1, MTHFD2, MTMR14, MTMR7, MTOR, MTTP, MUC16, MUS81,
MYH10, MYL1, MYL7, MYLIP, MYO10, MYO18A, MYO3A, MYOM1, MZT1, N4BP2, N4BP3, NANOS2, NAPA, NCOA2, NCOA3, NCOR1, NDC80, NDUFS1, NECTIN3, NEK7, NEU1, NFATC2, NFKBIE, NHS, NIBAN1,
NID2, NIT2, NKX1-2, NLRP4, NMT1, NOD1, NOP2, NPAS1, NPAS2, NPEPL1, NPEPPS, NR2E3, NR2F1, NRAP, NRP1, NSD3, NT5C2, NTMT1, NTRK2, NUP160, NWD1, ODR4, OR1I1, OSBP, OTUD7A,
OTUD7B, P3H4, PADI3, PAPPA2, PARK7, PCBP2, PCDH15, PCLO, PCNX1, PDCD7, PDCL3, PDE12, PDE8A, PDE8B, PDIA3, PEAK1, PECAM1, PHKA1, PHLPP1, PHYHIPL, PI4KA, PICK1, PIDD1, PIGO, PIP5K1A,
PITPNB, PITPNM3, PIWIL1, PKD2, PKMYT1, PKN3, PLA2G7, PLCL1, PLEKHA6, PLEKHH3, PLEKHM1, PLEKHO2, PLG, PLPPR4, PLXNB3, PMS1, PNMT, POLB, POLD1, POLL, POLR3A, POLR3E, POMT2, PPA1, PPARGC1B,
PPCDC, PPFIBP1, PPP1R10, PPP2R1A, PRICKLE2, PRKCE, PRKDC, PRPF39, PRPSAP1, PRR14L, PRR30, PSIP1, PSMC6, PSMD12, PSMD4, PSMD6, PTAR1, PTK7, PTPRD, PUS7L, QSOX1, RAB11FIP4, RAB3GAP2, RAD1, RAD21L1,
RAD50, RALY, RASAL1, RBM19, RBM27, RBM33, RBP4, RC3H2, RCC2, RECQL4, RET, RFC1, RFC3, RGS12, RHAG, RHEB, RIC1, RIC3, RIMKLA, RIOK2, RIPK3, RLIM, RMI1, RNASE9, RNASEH2A,
RNF135, RNF213, RNF25, RNF26, RNFT1, RP1, RPAP1, RPL10L, RPL6, RPL7, RPP40, RPS15, RPS6KA3, RRM1, RYR1, S1PR4, SBF2, SCN7A, SCP2, SDE2, SEC14L1, SEC14L2, SEC22C, SEC63, SEMA4F,
SEMA5B, SENP5, SERBP1, SERINC4, SERPINA1, SERPINA5, SERPINB7, SERPINC1, SERPIND1, SERPINE2, SERPINF1, SETD1A, SETD5, SETDB2, SF3B1, SH3GL2, SH3GLB2, SH3KBP1, SHPK, SHROOM1, SHROOM3, SIN3B, SIPA1L2, SIX4, SLC15A3,
SLC18B1, SLC1A5, SLC25A19, SLC30A6, SLC39A4, SLC5A1, SLC5A10, SLC9A1, SLCO4C1, SLFNL1, SLITRK1, SLTM, SMAD1, SMARCAD1, SMARCC2, SMARCE1, SMG9, SNED1, SNN, SNRPA, SNX1, SOWAHB, SOX14, SP7, SPAG17,
SPART, SPATA22, SPEF2, SPHKAP, SPINDOC, SPOCD1, SPP2, SPPL2C, SPTAN1, SRBD1, SRC, SRGAP2, SRP68, SRSF1, ST6GALNAC1, STAG1, STAP1, STARD9, STC1, STC2, STEAP4, STK26, STRBP, STX16, SUCO,
SYK, SYNE2, SYNE4, TAF1A, TAP1, TAT, TBC1D2B, TBC1D32, TBX18, TBX20, TCEAL3, TCEAL5, TCF21, TCF25, TDRD6, TECTB, TENT5D, TERT, TESPA1, TET2, TEX2, TEX9, TF, TFAP2C, TFAP2D,
TFG, TGFB3, TGFBI, TGS1, THBS1, THBS2, TIAM1, TLE4, TLNRD1, TLR6, TM9SF1, TMC2, TMEM126B, TMEM132A, TMEM168, TMEM177, TMEM200A, TMEM200B, TMEM204, TMEM43, TMEM63A, TMEM74B, TMPO, TMPRSS11F, TMX3,
TNFRSF19, TNIP3, TNXA, TNXB, TOGARAM2, TOP2B, TOP3B, TOX4, TP53I11, TPTE, TPTE2, TRAF4, TRAFD1, TRAP1, TRIB3, TRIM14, TRIM33, TRIM9, TRIP4, TRPC4AP, TRPM3, TRPV2, TRRAP, TSHZ2, TSLIG3A,
TSLIG3B, TSPOAP1, TTC21A, TTC3, TTI1, TTLL8, TUBB2A, TUBB4A, TUBB4B, TUBGCP3, TXNDC11, TXNRD1, TYK2, UBA2, UBE4A, UBR1, UBR2, UBR4, UIMC1, UNC5CL, UNC80, URGCP, UROC1, USP2, USP28,
USP40, USP45, VAPB, VMP1, VNN1, VPS13A, VSIG10, WAPL, WASH2P, WASH3P, WASH4P, WASH6P, WASHC1, WASL, WDR45, WDR70, WDR93, WIPI1, WLS, WNT1, WNT7A, WSCD1, XAB2, XKR5, XYLT2,
YJU2, ZAP70, ZBTB12, ZBTB39, ZC3H14, ZC3HAV1, ZCCHC3, ZCCHC8, ZDHHC18, ZER1, ZFHX3, ZFHX4, ZFYVE26, ZNF45, ZNF609, ZNF764, ZNF831

Study: PMC6902611
